Organism: Homo sapiens
Source: miEAA, miRWalk GO mature

microRNAs (43):
- hsa-miR-615-3p
- hsa-miR-192-5p
- hsa-miR-324-3p
- hsa-miR-30b-5p
- hsa-miR-100-5p
- hsa-miR-1-3p
- hsa-miR-193b-3p
- hsa-let-7e-5p
- hsa-miR-122-5p
- hsa-miR-3176
- hsa-miR-24-3p
- hsa-miR-155-5p
- hsa-miR-320a-3p
- hsa-miR-375-3p
- hsa-miR-484
- hsa-miR-708-5p
- hsa-miR-106b-5p
- hsa-miR-33a-5p
- hsa-miR-93-5p
- hsa-miR-18a-3p
- hsa-miR-7-5p
- hsa-miR-92a-3p
- hsa-miR-331-3p
- hsa-miR-215-5p
- hsa-miR-18b-5p
- hsa-miR-30a-5p
- hsa-miR-124-3p
- hsa-miR-18a-5p
- hsa-miR-34a-5p
- hsa-miR-455-3p
- hsa-miR-26b-5p
- hsa-miR-1296-5p
- hsa-miR-98-5p
- hsa-miR-19b-3p
- hsa-miR-30d-5p
- hsa-miR-16-5p
- hsa-mir-31
- hsa-miR-101-3p
- hsa-miR-1229-3p
- hsa-miR-22-3p
- hsa-miR-335-5p
- hsa-let-7b-5p
- hsa-miR-132-3p

microRNA set: GO0031201 snare complex
